GO term: heparan sulfate proteoglycan metabolic process
Species: Xenopus laevis
Database: Gene Ontology annotations
Description: The chemical reactions and pathways involving heparan sulfate proteoglycans, which consist of a core protein linked to a heparan sulfate glycosaminoglycan. The heparan sulfate chain is composed of the repeating disaccharide unit beta-(1,4)-N-acetyl-D-glucosamine-alpha-(1,4)-hexuronic acid, the former being either sulfated or deacetylated on its amino group as well as sulfated on one of its hydroxyl groups, and the latter being a mixture of sulfated and nonsulfated D-glucuronic and L-iduronic acids.
Identifier: GO:0030201
Synonyms: heparan sulfate proteoglycan metabolism; heparan sulphate proteoglycan metabolic process; heparan sulphate proteoglycan metabolism
Parent terms: is a proteoglycan metabolic process
Child terms with annotated genes: heparan sulfate proteoglycan biosynthetic process (19); heparan sulfate proteoglycan catabolic process (2)
Aspect: biological process
Evidence codes: IEA electronic annotation

Genes annotated directly: acts upstream of or within, IEA (4):
- sulf1.L (sulfatase 1 L homeolog)
- sulf1.S (sulfatase 1 S homeolog)
- sulf2.L (sulfatase 2 L homeolog)
- sulf2.S (sulfatase 2 S homeolog)

Further genes annotated to more specific terms (21):
ext1.S, ndst4.S, hs3st1.L, ext2.S, gns.L, ndst1.S, xylt1.S, gns.S, xylt2.L, glce.S, ndst1.L, extl3.L, hs3st1.S, ext1.L, glce.L, ext2.L, hs3st1l.S, hs3st1l.L, extl3.S, xylt1.L, ndst2.L
